Gene set: MP_ABNORMAL_AUDITORY_TUBE_MORPHOLOGY
Species: Mus musculus
Database: MSigDB 2026.2.Mm, Mammalian Phenotype Ontology
Description: any structural anomaly in the tube connecting the tympanic cavity and the nasopharynx that allows equalization of pressure between the tympanic cavity and the environment
Exact source: MP:0003330

Members (9):
Chd7, Chrd, Enpp1, Eya4, Fbxo11, Gas2l2, Lmna, Pgap1, Rpl38
